GRIN2A
Homo sapiens, miEAA, miRTarBase mature

microRNAs (52):
hsa-miR-1185-5p, hsa-miR-1228-3p, hsa-miR-125a-3p, hsa-miR-125b-5p, hsa-miR-1276, hsa-miR-1295b-5p, hsa-miR-130b-5p, hsa-miR-136-5p, hsa-miR-148a-5p, hsa-miR-1912-3p, hsa-miR-192-3p, hsa-miR-216a-5p, hsa-miR-216b-5p, hsa-miR-2355-5p, hsa-miR-3123, hsa-miR-3130-5p, hsa-miR-3154, hsa-miR-3183, hsa-miR-329-3p, hsa-miR-362-3p, hsa-miR-3665, hsa-miR-3679-5p, hsa-miR-371b-5p, hsa-miR-373-5p, hsa-miR-3914,
hsa-miR-3915, hsa-miR-3925-5p, hsa-miR-3928-3p, hsa-miR-3941, hsa-miR-411-5p, hsa-miR-4482-5p, hsa-miR-4710, hsa-miR-4723-3p, hsa-miR-4753-3p, hsa-miR-5010-3p, hsa-miR-515-5p, hsa-miR-5189-3p, hsa-miR-519e-5p, hsa-miR-5589-3p, hsa-miR-583, hsa-miR-603, hsa-miR-616-5p, hsa-miR-657, hsa-miR-6769b-3p, hsa-miR-6770-5p, hsa-miR-6800-3p, hsa-miR-6806-5p, hsa-miR-6832-5p, hsa-miR-6840-3p, hsa-miR-7515,
hsa-miR-8485, hsa-miR-873-5p
